Set: mesoderm morphogenesis
Species: Homo sapiens
Database: Harmonizome dataset GO Biological Process Annotations 2025
Description: The process in which the anatomical structures of the mesoderm are generated and organized. (Gene Ontology, GO_0048332)
Link: http://amigo.geneontology.org/amigo/term/GO:0048332
Set type: biological process
Association: gene-biological process associations from curated gene annotations
Measurement: association by literature curation

Genes (13):
AHDC1, BMPR2, CRB2, EOMES, MESP1, MESP2, MSGN1, SCX, SMAD2, SNAI1, TBX19, TBX3, TBXT
